UPF2 (Homo sapiens): relations recorded in MSigDB transcription factor motif sets

UPF2 has its expression controlled by GABPA; GABPB2; GTF2A1; GTF2A2; IRF1; IRF2; IRF7; ITGAL; MAZ; NRF1; OR5I1; REL; RELA; RXRB; SP1.